GO term: positive regulation of transdifferentiation
Species: Rattus norvegicus
Database: Gene Ontology annotations
Description: Any process that activates or increases the frequency, rate or extent of transdifferentiation.
Identifier: GO:1903620
Synonyms: up regulation of transdifferentiation; up-regulation of transdifferentiation; upregulation of transdifferentiation
Parent terms: is a positive regulation of cell differentiation; is a regulation of transdifferentiation
Regulates: positively regulates transdifferentiation
Aspect: biological process
Evidence codes: IMP mutant phenotype

Genes annotated directly (1):
- Tert (telomerase reverse transcriptase): involved in, IMP PMID:24376652
